# KCNJ2

Organism: Homo sapiens
Source: miEAA, NPInter mature

microRNAs (11):
hsa-miR-1252-5p hsa-miR-219a-1-3p hsa-miR-517-5p hsa-miR-517b-3p hsa-miR-517c-3p hsa-miR-135a-3p hsa-miR-338-3p hsa-miR-632 hsa-miR-369-3p hsa-miR-10b-3p hsa-miR-383-5p
